# GOBP_LONG_CHAIN_FATTY_ACID_BIOSYNTHETIC_PROCESS

Organism: Mus musculus
Source: MSigDB 2026.2.Mm, GO biological process

long-chain fatty acid biosynthetic process

Members (23):
- Acot7 (acyl-CoA thioesterase 7)
- Acsbg1 (acyl-CoA synthetase bubblegum family member 1)
- Acsbg2 (acyl-CoA synthetase bubblegum family member 2)
- Alox12 (arachidonate 12-lipoxygenase)
- Alox12b (arachidonate 12-lipoxygenase, 12R type)
- Alox15 (arachidonate 15-lipoxygenase)
- Alox5 (arachidonate 5-lipoxygenase)
- Alox8 (arachidonate 8-lipoxygenase)
- Aloxe3 (arachidonate lipoxygenase 3)
- Asah2 (N-acylsphingosine amidohydrolase 2)
- Elovl6 (ELOVL fatty acid elongase 6)
- Fads1 (fatty acid desaturase 1)
- Gstm1 (glutathione S-transferase, mu 1)
- Gstm2 (glutathione S-transferase, mu 2)
- Gstm4 (glutathione S-transferase, mu 4)
- Gstm7 (glutathione S-transferase, mu 7)
- Gstp1 (glutathione S-transferase, pi 1)
- Gstp2 (glutathione S-transferase, pi 2)
- Gstp3 (glutathione S-transferase pi 3)
- Ltc4s (leukotriene C4 synthase)
- Myo5a (myosin VA)
- Plp1 (proteolipid protein (myelin) 1)
- Qki (quaking, KH domain containing RNA binding)

Exact source: GO:0042759
